Organism: Schizosaccharomyces pombe
Source: Gene Ontology annotations
Aspect: molecular function
Evidence codes: IBA biological aspect of ancestor; IDA direct assay; IEA electronic annotation; IMP mutant phenotype; ISS sequence or structural similarity

Genes annotated directly (1):
- plg7: enables, IMP PMID:18489912; IEA; ISS; IBA

Shown not to apply (1):
- ptl2 (triacylglycerol lipase): enables, IDA PMID:25109267

GO term: 1-alkyl-2-acetylglycerophosphocholine esterase activity
Catalysis of the reaction: a 1-O-alkyl-2-acetyl-sn-glycero-3-phosphocholine + H2O = 1-O-alkyl-sn-glycero-3-phosphocholine + acetate + H+.
Identifier: GO:0003847
Synonyms: 1-alkyl-2-acetyl-sn-glycero-3-phosphocholine acetohydrolase activity; 2-acetyl-1-alkylglycerophosphocholine esterase activity
Parent terms: is a carboxylic ester hydrolase activity
